GO term: C-terminal protein methylation
Species: Candida dubliniensis CD36
Database: Gene Ontology annotations
Description: The methylation of the C-terminal amino acid of a protein.
Identifier: GO:0006481
Synonyms: C-terminal protein amino acid methylation
Parent terms: is a protein methylation; is a C-terminal protein amino acid modification
Aspect: biological process
Evidence codes: IEA electronic annotation

Genes annotated directly (1):
- CD36_61240 (uncharacterized protein): acts upstream of or within, IEA
